Organism: Homo sapiens
Source: Probes & Drugs

Targets (6):
- ALDH1A1 (aldehyde dehydrogenase 1 family member A1): biochemical pActivity 4.4
- CYP1A2 (cytochrome P450 family 1 subfamily A member 2): biochemical pActivity 5.5
- HSD17B10 (hydroxysteroid 17-beta dehydrogenase 10): biochemical pActivity 4.65
- KDM4E (lysine demethylase 4E): biochemical pActivity 4.6
- RORC (RAR related orphan receptor C): biochemical pActivity 5.03
- TP53 (tumor protein p53): biochemical pActivity 5.1

Compound: PD148572
